dystonia 12
Rattus norvegicus, Alliance of Genome Resources disease annotations

A dystonia that is characterized by asymmetric dystonia and parkinsonism with abrupt onset in young adulthood that has material basis in autosomal dominant inheritance of heterozygous mutation in the gene encoding the alpha-3 subunit of the N,K-ATPase (ATP1A3) on chromosome 19q13.

Identifier: DOID:0090056
Synonyms: DYT12; rapid-onset dystonia-parkinsonism; RDP; TASK-SPECIFIC MOVEMENT DISORDER
Parent terms: is a autosomal dominant disease; is a dystonia
Evidence codes: IEA electronic annotation

Associated genes (2):
- Atp1a3 (ATPase Na+/K+ transporting subunit alpha 3): implicated via orthology, IEA based on ATP1A3 (Hsa), atp1a3b (Dre)
- Pla2g6 (phospholipase A2 group VI): implicated via orthology, IEA based on PLA2G6 (Hsa)
